Organism: Mus musculus
Source: miEAA, MirGeneDB node locus precursor

microRNAs (1):
mmu-mir-217

microRNA set: Chordata
